Set: CHROMATIN ORGANIZATION AND GENE EXPRESSION REGULATORS
Species: Homo sapiens
Database: Enrichr library CM4AI U2OS Protein Localization Assemblies
Set type: subunits of a protein complex or assembly
Resource: https://cm4ai.org/

Genes (89):
ARID4A, ARID4B, ARID5B, ASF1B, BCL11A, BPTF, BRMS1L, CABIN1, CDK2AP1, CHAF1A, CHAF1B, CHD3, CHD4, CTBP1, DPEP2, DPEP3, E2F4, EED, EHMT2, EMSY, ERCC6, EZH1, EZH2, GATAD1, GATAD2A,
GATAD2B, HAT1, HDAC1, HDAC2, HIRA, HJURP, HMG20A, HMG20B, ING1, ING3, JARID2, KDM5A, LCOR, LIN37, LIN52, LIN9, MIER1, MIER2, MIER3, MMS22L, MTA1, MTA2, MTA3, MTF2, NASP,
NPAT, PHF1, PHF12, PHF20L1, PHF21A, PROX1, PWWP2A, RBBP4, RBBP7, RFX1, RFX3, RREB1, SAP130, SAP30, SAP30L, SFMBT1, SHPRH, SIN3A, SIN3B, SUDS3, SUZ12, TBC1D2, TGIF2LX, TNRC18, TRERF1,
TRPS1, TSHZ2, TSHZ3, UBN1, ZBTB2, ZFPM1, ZMYM2, ZNF219, ZNF423, ZNF512B, ZNF516, ZNF521, ZNF608, ZNF827
